PARP2 (Homo sapiens): relations recorded in curated interaction databases

PARP2 interacts with AGO1 (IntAct) [PMID 21812934]; AIM2 (IntAct/BioGRID) [PMID 25665578]; ANKS6 (IntAct) [PMID 21812934]; APLF (IntAct/BioGRID) [PMID 21812934, 26186194, 28514442, 33961781]; BRD7 (BioGRID) [PMID 30940648]; BUB3 (HPRD) [PMID 12217960]; C18orf54 (IntAct) [PMID 21812934]; C1orf174 (BioGRID) [PMID 33961781]; CASP8 (HPRD) [PMID 12065591]; CBX5 (BioGRID) [PMID 18676401]; CCDC107 (IntAct) [PMID 21812934]; CCDC33 (IntAct) [PMID 21812934]; CCT2 (HPRD) [PMID 15109492]; CD44 (IntAct/BioGRID) [PMID 28514442, 33961781]; CD58 (IntAct) [PMID 21812934]; CDCA7 (IntAct) [PMID 21812934]; CDX1 (IntAct/BioGRID) [PMID 28514442, 33961781]; CENPA (HPRD) [PMID 12217960]; CENPB (HPRD) [PMID 12217960]; CERT1 (IntAct) [PMID 21812934]; CETN1 (IntAct/BioGRID) [PMID 28514442, 33961781]; CGAS (BioGRID) [PMID 30471916]; CHD1L (IntAct/DIP/BioGRID) [PMID 19666485, 28514442, 33961781]; CHRDL1 (IntAct) [PMID 21812934]; CT55 (IntAct) [PMID 21812934].
PARP2 interacts with CTNNA3 (BioGRID) [PMID 33961781]; CTNNB1 (IntAct) [PMID 21812934]; DDX20 (IntAct/BioGRID) [PMID 21812934, 23221635]; DFFB (IntAct) [PMID 21812934]; DIDO1 (IntAct) [PMID 21812934]; DIPK1A (IntAct) [PMID 21812934]; DISC1 (IntAct) [PMID 31413325]; DLX6 (BioGRID) [PMID 33961781]; DTX3 (BioGRID) [PMID 33961781]; E2F1 (BIND) [PMID 12808131]; EMX2 (BioGRID) [PMID 33961781]; ERC1 (IntAct) [PMID 21812934]; ESR1 (IntAct/BioGRID) [PMID 31527615]; ESR2 (BioGRID) [PMID 29509190]; FAM168B (IntAct) [PMID 21812934]; FHIP2A (IntAct) [PMID 21812934]; FKBP3 (IntAct) [PMID 21812934]; FOXA1 (BioGRID) [PMID 27926873]; FOXB1 (IntAct/BioGRID) [PMID 25609649]; GEMIN2 (BioGRID) [PMID 23221635]; GEMIN4 (BioGRID) [PMID 23221635]; GEMIN5 (BioGRID) [PMID 23221635]; GEMIN6 (BioGRID) [PMID 23221635]; GEMIN7 (BioGRID) [PMID 23221635]; GEMIN8 (BioGRID) [PMID 23221635].
PARP2 interacts with GNAQ (IntAct) [PMID 21812934]; GRAMD1C (IntAct) [PMID 21812934]; GRHL1 (IntAct) [PMID 35013237]; H1-0 (BioGRID) [PMID 28190768]; H1-4 (IntAct) [PMID 21812934]; H1-5 (BioGRID) [PMID 28190768]; H2AB2 (BioGRID) [PMID 33961781]; H2AB3 (BioGRID) [PMID 33961781]; H2AC11 (BioGRID) [PMID 33961781]; H2AC13 (BioGRID) [PMID 33961781]; H2AC15 (BioGRID) [PMID 33961781]; H2AC16 (BioGRID) [PMID 33961781]; H2AC17 (BioGRID) [PMID 33961781]; H2AC18 (DIP/BioGRID) [PMID 19666485, 33961781]; H2AC19 (DIP/BioGRID) [PMID 19666485, 33961781]; H2AC20 (BioGRID) [PMID 33961781]; H2AC25 (DIP) [PMID 19666485]; H2AC4 (BioGRID) [PMID 27248496, 33961781]; H2AC8 (BioGRID) [PMID 27248496, 33961781]; H2AX (IntAct/DIP/BioGRID) [PMID 19666485, 28514442, 33961781]; H2AZ1 (DIP/BioGRID) [PMID 19666485, 33961781]; H2BC1 (IntAct/BioGRID) [PMID 26186194, 28514442, 33961781]; H2BC10 (IntAct/BioGRID) [PMID 25281560, 28190768, 33961781]; H2BC12 (DIP) [PMID 19666485]; H2BC21 (BioGRID) [PMID 35271311].
PARP2 interacts with H2BC26 (BioGRID) [PMID 33961781]; H2BC3 (DIP/BioGRID) [PMID 19666485, 27248496]; H2BC4 (IntAct/BioGRID) [PMID 25281560, 28190768, 33961781]; H2BC6 (IntAct/BioGRID) [PMID 25281560, 28190768, 33961781]; H2BC7 (IntAct/BioGRID) [PMID 25281560, 28190768, 33961781]; H2BC8 (IntAct/BioGRID) [PMID 25281560, 28190768, 33961781]; H3-3A (DIP/BioGRID) [PMID 19666485, 20504901, 28190768, 33961781]; H3-3B (DIP/BioGRID) [PMID 19666485, 20504901, 28190768, 33961781]; H3-4 (BioGRID) [PMID 28190768]; H3C1 (IntAct/BioGRID) [PMID 25281560, 28190768, 28514442, 33961781]; H3C10 (IntAct/BioGRID) [PMID 25281560, 28190768, 28514442, 33961781]; H3C11 (IntAct/BioGRID) [PMID 25281560, 28190768, 28514442, 33961781]; H3C12 (IntAct/BioGRID) [PMID 25281560, 28190768, 28514442, 33961781]; H3C2 (IntAct/BioGRID) [PMID 25281560, 28190768, 28514442, 33961781]; H3C3 (IntAct/BioGRID) [PMID 25281560, 28190768, 28514442, 33961781]; H3C4 (IntAct/BioGRID) [PMID 25281560, 28190768, 28514442, 33961781]; H3C6 (IntAct/BioGRID) [PMID 25281560, 28190768, 28514442, 33961781]; H3C7 (IntAct/BioGRID) [PMID 25281560, 28190768, 28514442, 33961781]; H3C8 (IntAct/BioGRID) [PMID 25281560, 28190768, 28514442, 33961781]; H4C1 (BioGRID) [PMID 27248496, 30804502, 33961781]; H4C11 (BioGRID) [PMID 27248496, 30804502, 33961781]; H4C12 (BioGRID) [PMID 27248496, 30804502, 33961781]; H4C13 (BioGRID) [PMID 27248496, 30804502, 33961781]; H4C14 (BioGRID) [PMID 27248496, 30804502, 33961781]; H4C15 (BioGRID) [PMID 27248496, 30804502, 33961781].
PARP2 interacts with H4C16 (BioGRID) [PMID 27248496, 30804502, 33961781]; H4C2 (BioGRID) [PMID 27248496, 30804502, 33961781]; H4C3 (BioGRID) [PMID 27248496, 30804502, 33961781]; H4C4 (BioGRID) [PMID 27248496, 30804502, 33961781]; H4C5 (BioGRID) [PMID 27248496, 30804502, 33961781]; H4C6 (BioGRID) [PMID 27248496, 30804502, 33961781]; H4C8 (BioGRID) [PMID 27248496, 30804502, 33961781]; H4C9 (BioGRID) [PMID 27248496, 30804502, 33961781]; HABP2 (IntAct) [PMID 21812934]; HAUS6 (IntAct) [PMID 21812934]; HDAC1 (IntAct/BioGRID) [PMID 26496610]; HDGFL2 (BioGRID) [PMID 33961781]; HEXIM1 (HPRD) [PMID 15109492]; HMGA1 (BioGRID) [PMID 33961781]; HMGA2 (BioGRID) [PMID 33961781]; HMGN1 (BioGRID) [PMID 33961781]; HMGN2 (IntAct/BioGRID) [PMID 21812934, 28514442, 33961781]; HMGN4 (BioGRID) [PMID 33961781]; HMGN5 (BioGRID) [PMID 35271311]; HPF1 (BioGRID) [PMID 27067600, 28190768]; HSPA2 (BioGRID) [PMID 19607827]; HTRA4 (IntAct/BioGRID) [PMID 31470122]; IFNA16 (IntAct) [PMID 21812934]; IL21 (IntAct) [PMID 21812934]; ING5 (IntAct) [PMID 21812934].
PARP2 interacts with JUNB (BioGRID) [PMID 33961781]; KDELR2 (IntAct) [PMID 21812934]; LDAF1 (IntAct) [PMID 21812934]; LHX9 (IntAct/BioGRID) [PMID 28514442]; LIG3 (BioGRID) [PMID 33961781]; MACROD1 (IntAct/BioGRID) [PMID 28514442, 33961781]; MACROH2A2 (IntAct/BioGRID) [PMID 28514442, 33961781]; MAX (BIND) [PMID 12808131]; MSH6 (IntAct/BioGRID) [PMID 26496610]; MYC (BIND/BioGRID) [PMID 12808131, 36424410]; MYO1D (IntAct) [PMID 21812934]; MYO1E (BioGRID) [PMID 35271311]; NAA40 (IntAct/BioGRID) [PMID 28514442, 33961781]; NCALD (IntAct) [PMID 21812934]; NDUFA4 (IntAct) [PMID 21812934]; NEIL1 (BioGRID) [PMID 33961781]; NKX2-1 (BioGRID) [PMID 28192407]; NR2C2 (BioGRID) [PMID 30463901]; NUMA1 (BioGRID) [PMID 35271311]; OR4D6 (IntAct) [PMID 21812934]; PARP1 (IntAct/DIP/BioGRID/HPRD) [PMID 11948190, 12217960, 19629035, 19666485, 35271311]; PCCA (IntAct) [PMID 21812934]; POLB (IntAct/BioGRID) [PMID 26186194, 28514442, 33961781]; PPP4R4 (IntAct) [PMID 21812934]; PRICKLE2 (IntAct) [PMID 21812934].
PARP2 interacts with PRNP (BioGRID) [PMID 36543142]; PRSS21 (IntAct) [PMID 21812934]; PTMS (IntAct) [PMID 21812934]; PYHIN1 (IntAct/BioGRID) [PMID 25665578]; RAD18 (BioGRID) [PMID 31076518]; RAF1 (IntAct) [PMID 37045861]; RNF146 (IntAct/BioGRID) [PMID 21799911, 21825151, 26186194, 28514442, 33961781]; RPA2 (IntAct/BioGRID) [PMID 26186194, 28514442, 33961781]; RPA3 (DIP) [PMID 19666485]; RPA4 (IntAct/BioGRID) [PMID 26186194, 28514442, 33961781]; RTN3 (IntAct) [PMID 21812934]; SDC1 (IntAct/BioGRID) [PMID 28514442, 33961781]; SDC2 (IntAct/BioGRID) [PMID 28514442, 33961781]; SDC4 (BioGRID) [PMID 33961781]; SHLD2 (BioGRID) [PMID 30154076]; SIRT6 (BioGRID) [PMID 26186194, 33961781]; SLC35F6 (IntAct) [PMID 21812934]; SMN1 (BioGRID) [PMID 23221635, 30165668]; SMN2 (BioGRID) [PMID 23221635, 30165668]; SPIN2B (IntAct/BioGRID) [PMID 26186194, 28514442, 33961781]; STAC (IntAct) [PMID 21812934]; STRAP (BioGRID) [PMID 23221635]; STXBP1 (IntAct) [PMID 31413325]; SURF6 (BioGRID) [PMID 33961781]; SUV39H1 (BioGRID) [PMID 33961781].
PARP2 interacts with SYNJ2 (IntAct) [PMID 21812934]; TAF1 (BIND) [PMID 12808131]; TCF7L2 (IntAct/BioGRID) [PMID 30833792]; TFAP4 (BioGRID) [PMID 19505873]; TM2D2 (IntAct) [PMID 21812934]; TMEM59 (IntAct) [PMID 21812934]; TNIP2 (BioGRID) [PMID 27609421]; TNP2 (BioGRID) [PMID 19607827]; TPK1 (IntAct) [PMID 21812934]; TRIM28 (BioGRID) [PMID 18676401]; TRIM67 (BioGRID) [PMID 36215168]; TSEN15 (HPRD) [PMID 15109492]; TSEN54 (HPRD) [PMID 15109492]; UHRF1 (BioGRID) [PMID 24782312]; UNC45A (BioGRID) [PMID 33961781]; UTP15 (IntAct) [PMID 21812934]; VPS37C (IntAct) [PMID 21812934]; VSX2 (IntAct/BioGRID) [PMID 28514442]; WDR76 (IntAct/BioGRID) [PMID 28514442]; XPC (IntAct/BioGRID) [PMID 28514442, 33961781]; XRCC1 (BioGRID/HPRD) [PMID 11948190]; XRCC5 (DIP) [PMID 19666485]; XRCC6 (IntAct/DIP/BioGRID) [PMID 19666485, 28514442, 33961781]; ZC3H3 (BioGRID) [PMID 33961781]; ZHX2 (IntAct) [PMID 21812934].
PARP2 interacts with ZNF321P (IntAct) [PMID 21812934]; ZNF428 (IntAct/BioGRID) [PMID 28514442, 33961781]; ZNF707 (BioGRID) [PMID 33961781]; ZNF747 (IntAct) [PMID 21812934]; ZRANB1 (BioGRID) [PMID 35944360].